protein-lipid complex
Rattus norvegicus, Gene Ontology annotations

A macromolecular complex containing separate protein and lipid molecules. Separate in this context means not covalently bound to each other.

Identifier: GO:0032994
Parent terms: is a protein-containing complex
Child terms with annotated genes: lipid tube (1); lipoprotein particle (20)
Aspect: cellular component
Evidence codes: ISO sequence orthology

Genes annotated directly (2):
- Pex3 (peroxisomal biogenesis factor 3): part of, ISO
- Dbi (diazepam binding inhibitor, acyl-CoA binding protein): part of, ISO

Further genes annotated to more specific terms (21):
Apoa2, Apom, Apoa1, Pon1, Apoc2, Apoc3, App, Apoa4, Clu, Apoe, Pltp, Bin1, Selenos, Lcat, Pcyox1, Apoh, Apob, Apoc1, Apoc4, Apoa5, Pla2g7
